Kinase: CDKL5 (cyclin dependent kinase like 5)
Species: Homo sapiens
Database: PTMsigDB
Category: kinase substrate sites curated by PhosphoSitePlus

Substrates and sites (24):
- LRRC4C (leucine rich repeat containing 4C): S631
- PPP1R26 (protein phosphatase 1 regulatory subunit 26): T606
- CLSPN (claspin): S1246
- VIRMA (vir like m6A methyltransferase associated): S1759
- YLPM1 (YLP motif containing 1): S1089; S1088
- RPL13 (ribosomal protein L13): S52
- ZC3H14 (zinc finger CCCH-type containing 14): T734
- PHF23 (PHD finger protein 23): S400
- MAP1A (microtubule associated protein 1A): S900
- ZKSCAN8 (zinc finger with KRAB and SCAN domains 8): S141
- TCOF1 (treacle ribosome biogenesis factor 1): S801
- MAP1S (microtubule associated protein 1S): S900
- MAPRE2 (microtubule associated protein RP/EB family member 2): S223
- CEP131 (centrosomal protein 131): S35
- SMTN (smoothelin): S139
- TNRC18 (trinucleotide repeat containing 18): S660
- EP400 (E1A binding protein p400): S729
- DLG5 (discs large MAGUK scaffold protein 5): S1115
- MPLKIP (M-phase specific PLK1 interacting protein): S40
- HNRNPF (heterogeneous nuclear ribonucleoprotein F): T215
- CDKL5 (cyclin dependent kinase like 5): Y171; T169
- RBMX (RNA binding motif protein X-linked): S261
- ZNF592 (zinc finger protein 592): S1100
- ELOA (elongin A): S311
